# ripoptosome assembly involved in necroptotic process (GO:1901026)

Organism: Mus musculus
Source: miEAA, GO Annotations indirect mature

microRNAs (11):
mmu-miR-1195, mmu-miR-1199-5p, mmu-miR-124-3p, mmu-miR-155-5p, mmu-miR-17-5p, mmu-miR-203-3p, mmu-miR-24-3p, mmu-miR-3089-5p, mmu-miR-3106-5p, mmu-miR-384-3p, mmu-miR-546
